MP:0009403 increased variability of skeletal muscle fiber size
Mus musculus, Enrichr library MGI Mammalian Phenotype 2017

Set type: genes associated with a phenotype

Genes (33):
Apobec2, App, Ar, Barx2, Cav3, Chrng, Col6a3, Csrp3, Des, Dmpk, Flnc, Hspg2, Ighmbp2, Itga7, Lama2, Large1, Ldb3, Maml1, Meox2, Mtm1, Myf5, Myh4, Pomgnt1, Pygm, Ryr1,
Scn4a, Scyl1, Trim32, Ttn, Ttpa, Vcp, Xk, Zfp106
